ASAH1 (Homo sapiens): relations recorded in curated interaction databases

ASAH1 interacts with A2M (IntAct) [PMID 17174955]; AAGAB (IntAct/BioGRID) [PMID 26186194, 28514442, 33961781]; AAMP (IntAct/BioGRID) [PMID 26186194, 28514442, 33961781]; ACTB (IntAct) [PMID 17174955]; AIRE (IntAct/BioGRID) [PMID 28514442]; AKR7A3 (BioGRID) [PMID 33961781]; ALPP (IntAct) [PMID 17174955]; APEX1 (BioGRID) [PMID 28986522]; APOD (IntAct) [PMID 17174955]; ARL8B (IntAct) [PMID 17174955]; ATP5F1A (IntAct) [PMID 17174955]; ATP5F1B (IntAct) [PMID 17174955]; ATP6V0D1 (IntAct) [PMID 17174955]; ATP6V1A (IntAct) [PMID 17174955]; ATP6V1B2 (IntAct) [PMID 17174955]; AZU1 (IntAct) [PMID 17174955]; BACE2 (IntAct) [PMID 32814053]; CAD (BioGRID) [PMID 35831314]; CAMK1D (IntAct/BioGRID) [PMID 21988832]; CAMK2B (BioGRID) [PMID 26186194]; CANX (BioGRID) [PMID 35271311]; CAPN6 (IntAct) [PMID 17174955]; CD274 (BioGRID) [PMID 32941674]; CHP2 (BioGRID) [PMID 33961781]; CKMT1A (IntAct) [PMID 17174955].
ASAH1 interacts with CKMT1B (IntAct) [PMID 17174955]; CLTCL1 (BioGRID) [PMID 33961781]; CTPS2 (BioGRID) [PMID 33961781]; CTSG (IntAct) [PMID 17174955]; CYP11A1 (IntAct) [PMID 17174955]; CYP17A1 (IntAct) [PMID 22927646]; CYP19A1 (IntAct) [PMID 17174955]; CYP1A2 (IntAct/BioGRID) [PMID 28514442, 33961781]; DDOST (IntAct) [PMID 17174955]; DLST (IntAct) [PMID 17174955]; ESR2 (BioGRID) [PMID 29509190]; FBXO6 (BioGRID) [PMID 22268729, 32409323]; FTH1 (IntAct/BioGRID) [PMID 28514442]; GAPDH (IntAct) [PMID 17174955]; GBA1 (IntAct) [PMID 17174955]; GLB1 (IntAct) [PMID 17174955]; GLT1D1 (IntAct/BioGRID) [PMID 28514442, 33961781]; GNS (BioGRID) [PMID 35831314]; GOLGA4 (BioGRID) [PMID 35831314]; GSG1 (IntAct/BioGRID) [PMID 26186194, 28514442]; GUSB (IntAct) [PMID 17174955]; HDAC1 (IntAct) [PMID 22927646]; HERC2 (BioGRID) [PMID 25476789]; HNRNPF (BioGRID) [PMID 35831314]; HNRNPU (BioGRID) [PMID 35831314].
ASAH1 interacts with HSF2 (IntAct/BioGRID) [PMID 26186194, 28514442]; HSPA5 (IntAct/BioGRID) [PMID 17174955, 35831314]; HSPA8 (BioGRID) [PMID 32687490]; HSPB2 (IntAct/BioGRID) [PMID 26465331]; HSPD1 (IntAct) [PMID 17174955]; HSPH1 (BioGRID) [PMID 35831314]; HTATIP2 (IntAct/BioGRID) [PMID 28514442]; HVCN1 (BioGRID) [PMID 33961781]; IGF2R (BioGRID) [PMID 33961781]; ING1 (BioGRID) [PMID 33961781]; KIF5B (BioGRID) [PMID 35831314]; KLC1 (BioGRID) [PMID 35831314]; LRPPRC (BioGRID) [PMID 35831314]; LYPD1 (IntAct/BioGRID) [PMID 28514442]; MAOA (IntAct) [PMID 17174955]; MAPT (IntAct) [PMID 35063084]; MAX (BIND) [PMID 12808131]; MC2R (IntAct) [PMID 22927646]; MPO (IntAct) [PMID 17174955]; MYC (BIND) [PMID 12808131]; NCAPD2 (BioGRID) [PMID 35831314]; NCDN (BioGRID) [PMID 28561026]; NEFH (BioGRID) [PMID 26186194]; NONO (IntAct/BioGRID) [PMID 28514442]; NR0B1 (IntAct) [PMID 22927646].
ASAH1 interacts with NR5A1 (IntAct) [PMID 22927646]; NSG2 (IntAct/BioGRID) [PMID 28514442]; OSTM1 (BioGRID) [PMID 33961781]; OXR1 (BioGRID) [PMID 35831314]; PNKD (IntAct/BioGRID) [PMID 26186194, 28514442]; PPP1R12A (BioGRID) [PMID 35831314]; PPP2R1A (BioGRID) [PMID 35831314]; PPP2R2A (BioGRID) [PMID 35831314]; PRTN3 (IntAct) [PMID 17174955]; PSMA3 (BioGRID) [PMID 22079093]; PSMB6 (BioGRID) [PMID 35831314]; PSMB7 (BioGRID) [PMID 35831314]; PSMC5 (BioGRID) [PMID 35831314]; PSMD1 (BioGRID) [PMID 35831314]; PSMD11 (BioGRID) [PMID 35831314]; PSMD3 (BioGRID) [PMID 35831314]; PSMD6 (BioGRID) [PMID 35831314]; PTDSS1 (BioGRID) [PMID 33961781]; RBBP4 (BioGRID) [PMID 35831314]; RBBP7 (BioGRID) [PMID 35831314]; RCOR1 (BioGRID) [PMID 35831314]; RNF6 (IntAct/BioGRID) [PMID 28514442]; RNF8 (BioGRID) [PMID 35831895]; SCARB2 (IntAct) [PMID 17174955]; SETDB1 (IntAct/BioGRID/HPRD) [PMID 16169070].
ASAH1 interacts with SH2D3A (BioGRID) [PMID 33961781]; SLC25A5 (IntAct) [PMID 17174955]; SLC25A6 (IntAct) [PMID 17174955]; SLCO6A1 (IntAct/BioGRID) [PMID 28514442]; SMC4 (BioGRID) [PMID 35831314]; SMPD1 (HPRD) [PMID 12815059]; SPAG9 (BioGRID) [PMID 35831314]; SRPK1 (IntAct/BioGRID) [PMID 23602568]; STS (IntAct) [PMID 17174955]; TAF1 (BIND) [PMID 12808131]; TBC1D22B (IntAct/BioGRID) [PMID 28514442]; TPP1 (IntAct) [PMID 17174955]; TRIM67 (BioGRID) [PMID 36215168]; TRMT2A (IntAct/BioGRID) [PMID 28514442]; TSC22D1 (IntAct/BioGRID/HPRD) [PMID 16169070]; USP15 (BioGRID) [PMID 35831314]; VDAC1 (IntAct) [PMID 17174955]; WNT5A (BioGRID) [PMID 33961781]; ZIC1 (IntAct/BioGRID) [PMID 28514442]; ZNF556 (IntAct/BioGRID) [PMID 28514442]; ZNF684 (IntAct/BioGRID) [PMID 28514442]; ZSCAN12 (IntAct/BioGRID) [PMID 28514442].
ASAH1 is in a complex with NR5A1 (CORUM) [PMID 22927646]; PSAP (CORUM) [PMID 22927646].